Gene set: PMC4636226-pone.0141171.s004.xls-Genes UP mRNA-Unnamed 15
Species: Homo sapiens
Database: Enrichr library Rummagene signatures
Study: PMC4636226
Set type: gene sets mined from supplementary tables of open-access papers
Resource: https://rummagene.com/

Labelled up (997):
AAGAB, ABHD14A, ABI3, ACAA2, ACADM, ACAT1, ACSL5, ACTN4, ACTR2, ADA, ADAP1, ADD3, ADGRE2, ADGRE5, ADGRG1, AGA, AGK, AGTPBP1, AGTRAP, AHCY, AHSA1, AIDA, AK2, AKR1A1, AKT1,
ALG5, ALOX5AP, ANAPC11, ANAPC16, ANAPC5, ANXA1, ANXA2, ANXA2P2, ANXA4, ANXA5, ANXA6, AOAH, AP1S1, AP1S2, AP2B1, AP2M1, AP2S1, AP3S1, APEH, APMAP, APOBEC3B, APOBEC3D, APOBEC3F, APOBEC3G, APOBEC3H,
APOBR, ARB2A, ARF3, ARF5, ARHGEF3, ARHGEF6, ARL2, ARL5A, ARL6IP5, ARL6IP6, ARPC1B, ARPC2, ARPC3, ARPC4, ARPC5, ARRDC3, ASAH1, ATG5, ATMIN, ATOX1, ATP13A2, ATP2B4, ATP5F1C, ATP5F1E, ATP5F1EP2,
ATP5MC1, ATP5MC3, ATP5MF, ATP5MK, ATP5PB, ATP5PD, ATP5PF, ATP6AP2, ATP6V0E1, ATP6V0E2, ATP6V1F, ATPAF1, ATXN10, AZI2, B3GNT2, BAG1, BATF, BCL2, BCL2L1, BCL2L13, BID, BIN2, BLOC1S1, BLVRA, BMI1,
BORCS7, BRK1, BSG, BST2, BZW2, C1GALT1, C1QBP, CALCOCO2, CALHM6, CALM2, CALM3, CALR, CANX, CAP1, CAPG, CAPN1, CAPN2, CAPNS1, CASP1, CASP4, CASP5, CAT, CBFB, CCDC167, CCDC32,
CCDC69, CCDC92, CCNB1IP1, CCNG1, CCNI, CCT3, CCT7, CD164, CD2, CD244, CD300A, CD320, CD38, CD3D, CD3E, CD3G, CD48, CD52, CD53, CD63, CD68, CD79B, CD81, CD8A, CD8B,
CD8B2, CD96, CDC25B, CDC42, CDC42EP3, CDK4, CDK6, CDKN2D, CENPX, CERS2, CFAP97, CFDP1, CFL1, CFL2, CFLAR, CHCHD10, CHCHD2, CHCHD2P9, CHCHD3, CHMP4B, CHMP4BP1, CHMP5, CHP1, CHST11, CHST12,
CIAO2A, CKLF, CLDND1, CLIC3, CLPTM1L, CLSTN3, CMC1, CMPK1, CMPK2, CMTM3, CNPY2, COA8, COG4, COMMD3-BMI1, COMMD7, COMMD8, COMT, COPS2, COPS6, COPZ1, COTL1, COX11, COX5A, COX6A1, COX6B1,
COX6C, COX7A2L, COX8A, COXFA4, CPNE3, CPQ, CREBRF, CRELD2, CRTAP, CSRP1, CST3, CST7, CSTB, CTDNEP1, CTSB, CTSC, CTSD, CTSH, CTSS, CTSW, CTSZ, CX3CR1, CYB561A3, CYB5A, CYB5R4,
CYBA, CYC1, CYP4V2, CYRIB, DAD1, DAP, DARS1, DBI, DBNL, DCAF13, DCPS, DCTD, DCTN3, DCTPP1, DDOST, DDT, DDTL, DDX46, DDX60, DECR1, DENR, DHFR, DHFR2, DHRS4, DHRS4L1,
DHRS4L2, DHRS7, DMAC1, DNAJB11, DNAJC10, DNASE2, DNLZ, DNPH1, DPM2, DPP3, DPP4, DRAP1, DSTN, DTX3L, DUSP22, DUSP23, DUT, DYNLL1, DYNLRB1, EAF2, ECHS1, EFHD2, EGLN1, EID1, EIF2AK2,
EIF3I, EIF4E3, EIF4EBP2, ELF4, EMB, EMC4, ENO1, EPSTI1, ERAP1, ERP29, ETFA, ETFB, ETHE1, EVI2B, EXOSC1, FAABTP, FABP5, FABP5P3, FAM162A, FAM174C, FAM204A, FAS, FBXO25, FBXO6, FCER1G,
FCGR3A, FCGR3B, FCN1, FCN2, FCRL3, FCRL5, FCRL6, FDPS, FGR, FH, FIBP, FKBP11, FKBP1A, FKBP1C, FOXN2, FXYD5, GABARAP, GALNT1, GAPDH, GBP1, GBP2, GBP3, GBP5, GDE1, GDI2,
GET3, GFUS, GHDC, GHITM, GLIPR1, GLIPR2, GLMP, GLRX, GLRX3, GLRX5, GMDS, GMFG, GMPR2, GMPS, GNAI2, GNB1, GNB2, GNG2, GNG5, GNG5B, GNPDA1, GNPTAB, GNS, GPI, GPR160,
GPX1, GRHPR, GRN, GSDMD, GSTK1, GSTM1, GSTM5, GSTO1, GSTP1, GTF3A, GTF3C6, GZMA, GZMB, GZMH, GZMK, GZMM, H1-0, H1-10, H2BC13, HACD4, HAGH, HAUS1, HBA1, HBA2, HBB,
HBD, HCLS1, HCST, HDDC2, HDHD2, HELZ2, HERC6, HEXB, HIGD1A, HIGD2A, HIGD2B, HIKESHI, HINT2, HLA-DRB1, HLA-DRB3, HLA-DRB4, HLA-DRB5, HM13, HMGA1, HNRNPA2B1, HNRNPA3, HNRNPR, HOPX, HPRT1, HPS3,
HSD17B12, HSP90B1, HSP90B2P, HSPA8, HTATIP2, IARS2, ICMT, IDH2, IER3IP1, IFI27, IFI27L1, IFI27L2, IFI30, IFI35, IFI44, IFI44L, IFIH1, IFIT1, IFIT1B, IFIT3, IFITM1, IFITM2, IFITM3, IFT52, IGBP1,
IGBP1C, IGLL1, IGLL5, IL12RB1, IL18BP, IL2RB, IL2RG, ILK, ILRUN, IPO4, IQGAP1, IRF2, IRF7, ISG15, ISG20, ISOC2, ITFG1, ITGAL, ITGAM, ITGB1, ITGB1BP1, ITGB2, ITGB7, ITM2C, ITPA,
ITPK1, JCHAIN, JPT1, KARS1, KDELR1, KDELR2, KIAA0930, KIAA2013, KLF10, KLRC4-KLRK1, KLRD1, KLRG1, KLRK1, KRT1, KRTCAP2, LAG3, LAMP2, LAMP3, LAMTOR1, LAMTOR2, LAP3, LASP1, LCP1, LGALS1, LGALS3,
LGALS3BP, LGALS9, LGALS9B, LGALS9C, LIMS1, LIPA, LMAN1, LMAN2, LPCAT1, LPXN, LRP10, LTA4H, LY6E, LY75, LY75-CD302, LYAR, LYPLA1, LYPLA2, LYRM1, LYZ, M6PR, MAD2L1, MAL, MAN1A1, MAPK1,
MAPK9, MAPKAPK3, MATK, MCTS1, MDFIC, ME2, MEA1, MEAF6, METTL5, MFHAS1, MFSD1, MNAT1, MNDA, MPI, MPV17, MRPL10, MRPL11, MRPL24, MRPL36, MRPL48, MRPL51, MRPS11, MRPS15, MSN, MT1X,
MT2A, MTCH2, MX1, MX2, MYCBP, MYD88, MYDGF, MYL12A, MYL12B, MYL6, MYO1F, MYO1G, MZB1, NAA11, NAA38, NABP2, NAXE, NBDY, NCAPD2, NCKAP1L, NDUFA1, NDUFA11, NDUFA12, NDUFA2, NDUFAF2,
NDUFB1, NDUFB10, NDUFB2, NDUFB3, NDUFB5, NDUFB7, NDUFB9, NEDD8, NHERF1, NKG7, NME1, NME1-NME2, NME2, NME2P1, NMRK1, NPC2, NPDC1, NPRL3, NPTN, NQO2, NRDC, NSMCE1, NT5C3A, NT5DC1, NTPCR,
NUCB1, NUDT1, NUDT5, NUTF2, OAS1, OAS2, OAS3, OASL, OAZ1, OLA1, OPTN, ORC4, ORMDL2, OSTC, OSTF1, OSTM1, OXCT1, P4HB, PA2G4, PAFAH1B3, PAICS, PAK2, PARK7, PARP12, PARP16,
PARP9, PARVB, PATL2, PCED1B, PCGF5, PCMT1, PCNP, PDAP1, PDCD10, PDCD2, PDCD5, PDE6D, PDIA3, PDIA4, PDIA6, PDLIM1, PEA15, PEPD, PET117, PFDN1, PFDN4, PFN1, PGAM1, PGAM4, PGLS,
PHB1, PHF11, PHPT1, PIGK, PIGY, PIK3AP1, PIN1, PIP4K2A, PITPNA, PKM, PLAC8, PLEK, PLEKHF2, PLEKHJ1, PLGRKT, PLPBP, PLSCR1, PLSCR3, PMAIP1, PMVK, PNKD, POC1B, POLR2G, PPA1, PPA2,
PPIA, PPIB, PPM1M, PPP1CA, PPP1CC, PPP1R14B, PPP2R5D, PPT1, PRAF2, PRCP, PRDM1, PRDX1, PRDX3, PRDX4, PRDX5, PRDX6, PRELID1, PRF1, PRKACA, PRMT5, PRORP, PRPS2, PRPSAP1, PRR13, PRR5,
PRR5L, PRSS23, PSAP, PSENEN, PSMA2, PSMA5, PSMA6, PSMB10, PSMB6, PSMC5, PSMD14, PSMD4, PSMD8, PSMD9, PSME1, PSME2, PSMF1, PTEN, PTGER2, PTMS, PTP4A2, PTPA, PTPN12, PTPN18, PTPN22,
PTPN9, PTPRCAP, PTRHD1, PTTG1, PTTG2, PTTG3P, PYCARD, PYHIN1, QDPR, QTMAN, RAB27A, RAB29, RAB37, RAB6A, RAB6C, RAB6D, RAB9A, RAC2, RALB, RAP1A, RB1, RBBP7, RBCK1, RBX1, RECQL,
REEP5, RER1, REXO2, RGS19, RGS3, RHOA, RHOB, RHOC, RHOT1, RNASEH2B, RNASEH2C, RNF167, RNPEP, ROMO1, RPA1, RPL21, RPL22L1, RPL23A, RPL26, RPL26L1, RPL27, RPN2, RPS15A, RPS24, RPS26,
RPS26P11, RPS27L, RPS6KA1, RPSA, RPSA2, RPUSD3, RRAGC, RRAS, RRM2, RSAD2, RSU1, RTN3, RWDD1, S100A10, S100A11, S100A4, S100A6, S100A8, S100A9, S1PR5, SAE1, SAMD3, SAMD9L, SCP2, SDF2L1,
SDHC, SDHD, SEC11A, SEC11C, SEC61A1, SEC61B, SEC61G, SEL1L3, SELENOF, SELENON, SELL, SEPTIN2, SEPTIN7, SERF2, SERGEF, SERPINA1, SERPINB1, SERPINB6, SET, SETD3, SETSIP, SH3BGRL, SH3BGRL3, SH3BP1, SHFL,
SHISA5, SHMT2, SIGMAR1, SIRPB1, SIRPG, SKA2, SKP1, SLAIN2, SLAMF6, SLAMF7, SLC25A20, SLC25A37, SLC25A46, SLC35A4, SLC35B2, SLC35D2, SLC39A8, SLC40A1, SLC66A3, SMIM20, SMIM29, SMS, SNAP23, SNRPN, SNURF,
SNX15, SNX3, SNX32, SNX6, SP100, SP110, SP140, SP140L, SPATS2L, SPCS1, SPCS2, SPG21, SPI1, SPN, SPON2, SPPL2A, SQOR, SRI, SRM, SRP14, SSBP3, SSBP4, SSR1, SSR3, SSRP1,
ST13, ST13P4, ST13P5, STARD3NL, STAT1, STMN1, STN1, STOM, STOML2, STRADB, STX8, SUB1, SUCLG1, SUCLG2, SUMF2, SYTL3, TAB2, TADA3, TAF12, TAGLN2, TALDO1, TAPBPL, TATDN1, TBCA, TBCB,
TBX21, TCEA1, TCEAL8, TCTA, TESC, TFDP1, TFDP3, TGFBR1, TGFBR3, THEMIS, THOC7, TIFA, TIGIT, TIMP1, TM7SF3, TMED10, TMED2, TMED3, TMED9, TMEM101, TMEM106C, TMEM123, TMEM126B, TMEM141, TMEM147,
TMEM14B, TMEM14C, TMEM14DP, TMEM14EP, TMEM160, TMEM230, TMEM256, TMEM258, TMEM35B, TMEM59, TMX1, TNFSF10, TNFSF12, TNFSF12-TNFSF13, TOR3A, TPGS2, TPM3, TPP1, TPST2, TRAFD1, TRAM1, TRANK1, TRAPPC1, TRAPPC3, TREX1,
TRIM14, TRIM25, TRIM69, TSLIG1, TSPAN17, TSPAN31, TTC38, TUBA1B, TXN, TXN2, TXNDC12, TXNDC17, TXNDC5, TXNL1, TXNL4A, TXNRD1, TYMP, TYROBP, UAP1, UBA3, UBB, UBE2E1, UBE2E3, UBE2J1, UBE2L6,
UBL5, UBL7, UBR7, UCHL5, UFC1, UGP2, UQCC2, UQCR10, UQCRC1, UQCRFS1, UQCRFS1P1, UQCRH, UQCRHL, USB1, USP18, USP41P, VAMP5, VAMP8, VASP, VAT1, VDAC1, VIM, VPS26B, WARS1, WASHC3,
WBP1L, WDR1, XAF1, XBP1, XPOT, XRCC5, YBX3, YIF1A, YIF1B, YWHAH, YWHAQ, ZBP1, ZDHHC2, ZDHHC3, ZEB2, ZFAND1, ZMAT5, ZNF277, ZNF512, ZNRD2, ZSWIM7, ZYX
